microRNA set: mir-765
Organism: Homo sapiens
Source: miEAA, miRBase Family precursor

microRNAs (1):
- hsa-mir-765
